Organism: Homo sapiens
Source: Harmonizome dataset GEO Signatures of Differentially Expressed Genes for Diseases
Set type: disease perturbation
Association: gene-disease associations by differential expression of gene following disease perturbation
Measurement: gene expression by microarray

Increased expression (300):
NCK2, BECN1, TMEM123, PARL, RAP1A, LSM1, SRSF9, UROD, SLC25A46, RAB11A, NSMAF, ANXA11, MAML1, TRAPPC2, SAT1, STX6, KPNA4, UBE3A, MEF2A, TIMM9, TXN2, PKIG, SLC30A9, LGTN, CMPK1,
ELOVL5, TMEM248, YWHAZ, SF3A1, DYNLRB1, APP, DLEU1, CLIP1, MAPK10, FASTKD5, PHB2, CHMP3, CTBS, BICDL2, VDAC3, CRTC3, CAST, THOC7, C9orf78, SMAP1, RBM15B, GRK3, GNAQ, TCTN2, H2BC5,
ERGIC3, CENPB, HLA-E, LCMT1, TRIM24, B3GNT1, JAK1, ATP5F1E, ZBED1, TOR4A, PAX8, SPCS1, TPMT, KIF2A, FNBP1, HLA-DPB1, BBLN, KYAT3, DARS1, DMAC2L, PEBP1, MYO1A, MPHOSPH6, TMEM140, GRK5,
SECISBP2, RPL18, APPL1, SMARCB1, DOCK9, ADAMTS12, MTA1, SLC22A4, IARS2, RNF40, HMGN4, ERCC6, SMYD3, MSRA, URM1, LRBA, SLC23A2, RPSAP20, NPTN, NUCLEOLIN, SLC71A2, HMGB2, FUCA1, KCNMB4, DOK3,
SPAG11A, NKAPD1, TMEM192, CUTC, ADNP, H2BC10, PIP4K2B, PCNP, TUBB4B, CNBP, CLMN, WIPF1, GABARAP, MEPCE, MYL5, GLUD1, WASHC5, CALM3, POLR3C, HMGB3, ADSL, CDCA4, CHST11, GALNT1, ADIPOR2,
UBR5, CALM2, ANKS6, TFE3, TAOK3, PEX7, TRIP11, ATAD2B, SCRG1, TRAPPC9, PPFIA1, BASP1, H2BC21, GOLGA5, PABPC1, VAMP2, VPS37C, ZFAND5, TTC19, TSC1, PDHX, LEMD3, CCDC9, PIK3C3, SFMBT1,
PRDX3, TUBA3D, CDC42EP2, FTH1, LSM2, TMUB2, PAK2, BAG3, NSD1, SART1, IL10RB, CDC50B, PIGB, CYP1B1, ARPC3, IGKC, ATP5ME, CSK, H2BC6, ELK3, IGKV1-5, XPO6, VPS13C, TULP4, NF2,
TUBA4A, CTNNBIP1, ACAT1, MMD, KIF3B, SLC22A14, PPIH, EGR3, COX6CP1, OLA1, CRK, HMGCS1, RNASEH2B, PHF11, MYO5C, NAP1L1, MMP25, NEUROD4, LY6G5C, RAD51B, SH3BP2, PRPS2, TRIM29, NAT8B, INSL3,
GTF3A, UXS1, PDLIM1, ZEB1, MPL, THOC5, PRKX, MPG, UBE2D2, NENF, TAF5, CLIP3, PHF10, TP53I11, SEL1L3, GPX1, FYN, ISCU, SH3BGRL3, SHLD2, CD74, SIGLEC6, SGMS1, MAP2K4, RPL35A,
HGSNAT, WASF1, GOLPH3, PCK2, PRUNE1, SNN, BPTF, UTP20, HS2ST1, SERINC5, MUTYH, BEX1, MAN1B1, PRMT3, CA7, RAB1B, RNASEH2A, PCBP1, GLA, COXFA4L2, SLC1A4, NDUFS1, PRKCSH, H2BC12, GOLGB1,
ASMTL, METTL22, GNG3, TUBA1B, GUCY1A1, TCF20, KLHL18, PTPRO, ZNF391, KYAT1, PRKCA, MEIS1, TBL1XR1, RDH16, CEMIP2, NUDT15, HDGFL3, HPRT1, NEU3, RCN1, CYP17A1, GNB1, PRDM1, SAV1, DNAJB12,
H2BC12L, FUBP3, TNFRSF1B, ST13, ARMC2, IDH3B, GSPT2, EVI2B, FOXK2, WAS, SYDE1, CHSY1, OGFOD3, CCT8, CDC50A, GATAD2A, NT5M, NFU1, ENDOD1, OLFM1, YWHAE, PPIA, EIF3L, KCMF1, SMCP

Decreased expression (300):
BLCAP, EIF4A1, CREB3L2, UBE2Z, RTF1, EIF2S1, FOXJ2, VCP, ZC3H11A, SUGP2, BSDC1, DNM1L, CHD4, NFATC2IP, FOLR1, FKSG49, POP4, NUBP1, EIF4G1, HMGB1, LUC7L, SCNM1, NXF1, ECPAS, TNPO1,
TUSC2, GORASP1, SPCS3, DOLPP1, GPAA1, TCF25, SMARCC2, SFT2D2, CRKL, SEPTIN8, FAM32A, SIVA1, TGOLN2, ZNF34, SF3B2, POM121, NSFL1C, IL10RA, HEXIM1, BCKDHA, PSEN2, ACAD8, TRIP4, DCP2, ANKMY2,
FOXN3, TOMM34, MLEC, CAMSAP1, E2F3, CTDSP2, ACTG1, CIAO2B, ARF1, VEZF1, CYB561, UPF2, NONO, PPP2R5D, PCBP2, ALAS1, SUZ12, KLRG1, SAP130, BUD31, GGNBP2, TBCC, FHOD1, SUSD6, SF3A3,
SLC35D1, BANP, TFG, PANX1, TCP1, ARRB1, ARMC6, STAT5A, CSNK2A1, MYDGF, PRPF18, MXD4, ZNF24, CASZ1, FBXO42, GPATCH3, VAV3, ABCF1, ZFTA, MR1, PWP1, TNFAIP2, MTMR14, DDX28, METAP1,
SEC24C, EWSR1, ARL6IP5, IRF8, KRT4, RACK1, TRAK1, QTRT2, PPP2CA, GTPBP1, KHDRBS1, PNN, ING1, COX6A1, UBE2G1, PPP1R12A, PUM1, RAB2A, HLA-B, DDX18, EIF2B5, ZNF671, YY1AP1, MRPS22, CYC1,
RMC1, S100A13, EXOSC2, GUSB, SDAD1, POLR2J2, HPCAL4, HLA-A, MRPS7, SH2B3, BIRC2, PSMD6, NPEPL1, B2M, DDX1, ZBTB16, ATP6V1B2, PSAP, NDRG2, RIF1, ZW10, RPL26L1, TPT1, RPL13A, ATP6V1H,
NMT2, POLR3B, PPME1, BAZ2A, SOX12, COPS6, YEATS2, NDUFA2, PPP4R3B, DHDDS, SLC30A1, POLR2E, MRPS11, TLE4, SNU13, SNX11, BST2, EPRS1, PPP2R5E, WAC, NMT1, TMEM11, DRAP1, KCTD15, HBB,
ARPC5L, GCH1, MRPS18B, YTHDF1, ZMPSTE24, PRKAR2A, ZC3H14, DCTN5, MRPL16, EEF1A1, RPS6, AP2M1, RPS6KC1, CDH8, GTF2F1, RELA, C1orf174, SEC61A1, LETMD1, CNOT7, MRPL20, SCAMP1, EIF5, RMND5A, PPP2R5B,
MED1, SEC13, MAD2L1BP, TMEM31, NDUFB2, STK10, OGA, PRPS1, PMPCA, MTMR12, THTPA, ATRX, GGA3, SAE1, UTRN, GOLGA8H, MRPS12, PPP1R8, CCND2, PFDN5, PMS2P3, RHOBTB3, HIPK1, ATF4, FBXO21,
SIRT7, PAPSS1, PSME3, FAF2, BHLHE40, PITPNB, SRRT, COPS4, SLTM, CLASP1, RPS3A, BORA, MAT2A, RBM22, EIF4ENIF1, SERTAD2, DERL1, PTGDS, GANAB, RPS28, TRIT1, DLST, PTK2B, TES, SAP30L,
KBTBD2, ZNF706, COASY, ACAT2, ACTB, ATP2A2, POLR2L, ABCC10, PDHA1, TFRC, DKC1, NME6, SYNCRIP, WDR47, ZNF133, BBS4, OAZ2, CALU, PKNOX2, NDUFB8, KPNA3, SNRPB, LMO4, DONSON, TOB2,
SERTAD3, LRP8, MTF1, PTPN2, CAMK2G, CREB1, RNF113A, TSR1, NUDT21, SS18, NCKAP1L, RPLP1, NCK1, FANCI, DLG1, RPL41, SCAMP3, AKT3, KIF5B, LGALS8, ARID4B, APBB2, DDX10, ACTL6A, MRPL18

Set: Ulcerative Colitis_Peripheral blood mononuclear cell_GSE3365
Study: GSE3365
Link: http://www.ncbi.nlm.nih.gov/geo/query/acc.cgi?acc=GSE3365
